# Primary biliary cirrhosis

Organism: Homo sapiens
Source: Enrichr library Rare Diseases AutoRIF Gene Lists
Set type: genes associated with a disease
Resource: https://amp.pharm.mssm.edu/geneshot/

Genes (106):
- HGF (hepatocyte growth factor)
- HLA-DRB1 (major histocompatibility complex, class II, DR beta 1)
- MARS1 (methionyl-tRNA synthetase 1)
- ABCB4 (ATP binding cassette subfamily B member 4)
- LBR (lamin B receptor)
- KIT (KIT proto-oncogene, receptor tyrosine kinase)
- TNF (tumor necrosis factor)
- NOS2 (nitric oxide synthase 2)
- STAT4 (signal transducer and activator of transcription 4)
- TLR4 (toll like receptor 4)
- CYP7A1 (cytochrome P450 family 7 subfamily A member 1)
- SP100 (SP100 nuclear body protein)
- CAST (calpastatin)
- PKHD1 (PKHD1 ciliary IPT domain containing fibrocystin/polyductin)
- TNFSF15 (TNF superfamily member 15)
- CD34 (CD34 molecule)
- ANG (angiogenin)
- DLAT (dihydrolipoamide S-acetyltransferase)
- AFP (alpha fetoprotein)
- CD28 (CD28 molecule)
- IL17C (interleukin 17C)
- HMOX1 (heme oxygenase 1)
- SSB (small RNA binding exonuclease protection factor La)
- CD14 (CD14 molecule)
- CASP3 (caspase 3)
- HP (haptoglobin)
- FAS (Fas cell surface death receptor)
- CEACAM5 (CEA cell adhesion molecule 5)
- PDHX (pyruvate dehydrogenase complex component X)
- CCL2 (C-C motif chemokine ligand 2)
- NOS3 (nitric oxide synthase 3)
- HLA-A (major histocompatibility complex, class I, A)
- PDGFRB (platelet derived growth factor receptor beta)
- NUCLEOLIN (nucleolin multifunctional protein)
- CXCL10 (C-X-C motif chemokine ligand 10)
- F3 (coagulation factor III, tissue factor)
- CD68 (CD68 molecule)
- CCL4 (C-C motif chemokine ligand 4)
- CD4 (CD4 molecule)
- TGFB1 (transforming growth factor beta 1)
- NUP210 (nucleoporin 210)
- IDE (insulin degrading enzyme)
- CTLA4 (cytotoxic T-lymphocyte associated protein 4)
- ABO (ABO, alpha 1-3-N-acetylgalactosaminyltransferase and alpha 1-3-galactosyltransferase)
- BAD (BCL2 associated agonist of cell death)
- ALB (albumin)
- GAN (gigaxonin)
- HLA-B (major histocompatibility complex, class I, B)
- IL18 (interleukin 18)
- CFTR (CF transmembrane conductance regulator)
- CXCR3 (C-X-C motif chemokine receptor 3)
- CA2 (carbonic anhydrase 2)
- CD86 (CD86 molecule)
- CCL5 (C-C motif chemokine ligand 5)
- PTGS2 (prostaglandin-endoperoxide synthase 2)
- C3 (complement C3)
- PCNA (proliferating cell nuclear antigen)
- BCR (BCR activator of RhoGEF and GTPase)
- IL12A (interleukin 12A)
- EPCAM (epithelial cell adhesion molecule)
- F2 (coagulation factor II, thrombin)
- APC (APC regulator of Wnt signaling pathway)
- BAX (BCL2 associated X, apoptosis regulator)
- CYP3A4 (cytochrome P450 family 3 subfamily A member 4)
- MIP (major intrinsic protein of lens fiber)
- IL10 (interleukin 10)
- IL6 (interleukin 6)
- SLA (Src like adaptor)
- HFE (homeostatic iron regulator)
- CD44 (CD44 molecule (IN blood group))
- CD1D (CD1d molecule)
- ICAM1 (intercellular adhesion molecule 1)
- VDR (vitamin D receptor)
- PML (PML nuclear body scaffold)
- TTPA (alpha tocopherol transfer protein)
- ACE (angiotensin I converting enzyme)
- MKI67 (marker of proliferation Ki-67)
- REN (renin)
- KRT7 (keratin 7)
- CDKN1A (cyclin dependent kinase inhibitor 1A)
- CXCR5 (C-X-C motif chemokine receptor 5)
- AGA (aspartylglucosaminidase)
- FOXP3 (forkhead box P3)
- GRP (gastrin releasing peptide)
- CD19 (CD19 molecule)
- ITCH (itchy E3 ubiquitin protein ligase)
- GPT (glutamic--pyruvic transaminase)
- HCCS (holocytochrome c synthase)
- CX3CL1 (C-X3-C motif chemokine ligand 1)
- AIP (AHR interacting HSP90 co-chaperone)
- APOE (apolipoprotein E)
- CCN2 (cellular communication network factor 2)
- RELA (RELA proto-oncogene, NF-kB subunit)
- VIP (vasoactive intestinal peptide)
- PDC (phosducin)
- RHO (rhodopsin)
- EGFR (epidermal growth factor receptor)
- ATP8B1 (ATPase phospholipid transporting 8B1)
- ABCB11 (ATP binding cassette subfamily B member 11)
- MPO (myeloperoxidase)
- CD80 (CD80 molecule)
- TG (thyroglobulin)
- HLA-DQB1 (major histocompatibility complex, class II, DQ beta 1)
- DDC (dopa decarboxylase)
- MARCO (macrophage receptor with collagenous structure)
- CD40 (CD40 molecule)
